Organism: Mus musculus
Source: miEAA, NPInter mature

microRNAs (31):
mmu-miR-10b-5p, mmu-miR-412-5p, mmu-miR-10a-5p, mmu-miR-423-3p, mmu-miR-376c-3p, mmu-miR-154-5p, mmu-miR-495-3p, mmu-miR-409-3p, mmu-miR-449a-5p, mmu-miR-22-3p, mmu-miR-34c-5p, mmu-miR-449c-5p, mmu-miR-6921-5p, mmu-miR-544-5p, mmu-miR-449b, mmu-miR-1192, mmu-miR-296-5p, mmu-miR-1193-3p, mmu-miR-370-3p, mmu-miR-491-5p, mmu-miR-18b-5p, mmu-miR-186-5p, mmu-miR-501-3p, mmu-miR-15b-5p, mmu-miR-339-5p,
mmu-miR-876-5p, mmu-miR-7003-5p, mmu-miR-493-3p, mmu-miR-500-3p, mmu-miR-34b-5p, mmu-miR-18a-5p

microRNA set: NONMMUG024537
